# cellular response to phenylalanine

Organism: Mus musculus
Source: Gene Ontology annotations
Aspect: biological process
Evidence codes: IEA electronic annotation; IEP expression pattern

Any process that results in a change in state or activity of a cell (in terms of movement, secretion, enzyme production, gene expression, etc.) as a result of a phenylalanine stimulus.

Genes annotated directly (24):
- Mir150 (microRNA 150): acts upstream of or within, IEP PMID:26822703
- Mir154 (microRNA 154): acts upstream of or within, IEP PMID:26822703
- Mir22 (microRNA 22): acts upstream of or within, IEP PMID:26822703
- Mir23a (microRNA 23a): acts upstream of or within, IEP PMID:26822703
- Mir24-2 (microRNA 24-2): acts upstream of or within, IEP PMID:26822703
- Mir27a (microRNA 27a): acts upstream of or within, IEP PMID:26822703
- Mir301 (microRNA 301): acts upstream of or within, IEP PMID:26822703
- Mir3072 (microRNA 3072): acts upstream of or within, IEP PMID:26822703
- Mir369 (microRNA 369): acts upstream of or within, IEP PMID:26822703
- Mir376a (microRNA 376a): acts upstream of or within, IEP PMID:26822703
- Mir376b (microRNA 376b): acts upstream of or within, IEP PMID:26822703
- Mir376c (microRNA 376c): acts upstream of or within, IEP PMID:26822703
- Mir377 (microRNA 377): acts upstream of or within, IEP PMID:26822703
- Mir382 (microRNA 382): acts upstream of or within, IEP PMID:26822703
- Mir409 (microRNA 409): acts upstream of or within, IEP PMID:26822703
- Mir487b (microRNA 487b): acts upstream of or within, IEP PMID:26822703
- Mir495 (microRNA 495): acts upstream of or within, IEP PMID:26822703
- Mir496a (microRNA 496a): acts upstream of or within, IEP PMID:26822703
- Mir539 (microRNA 539): acts upstream of or within, IEP PMID:26822703
- Mir543 (microRNA 543): acts upstream of or within, IEP PMID:26822703
- Mir544 (microRNA 544): acts upstream of or within, IEP PMID:26822703
- Mir654 (microRNA 654): acts upstream of or within, IEP PMID:26822703
- Mir666 (microRNA 666): acts upstream of or within, IEP PMID:26822703
- Mir667 (microRNA 667): acts upstream of or within, IEP PMID:26822703 | involved in, IEA

Identifier: GO:0071234
Parent terms: is a cellular response to amino acid stimulus; is a response to phenylalanine; is a cellular response to nitrogen compound; is a cellular response to oxygen-containing compound
